Organism: Bos taurus
Source: Gene Ontology annotations
Aspect: molecular function
Evidence codes: IBA biological aspect of ancestor

Genes annotated directly (2):
- GNA12 (G protein subunit alpha 12): enables, IBA
- GNA13 (G protein subunit alpha 13): enables, IBA

GO term: D5 dopamine receptor binding
Binding to a D5 dopamine receptor.
Identifier: GO:0031752
Synonyms: D1B dopamine receptor binding
Parent terms: is a dopamine receptor binding
